Organism: Homo sapiens
Source: miEAA, MNDR precursor

microRNAs (26):
- hsa-mir-103a-1
- hsa-mir-103a-2
- hsa-mir-106a
- hsa-mir-10b
- hsa-mir-145
- hsa-mir-151a
- hsa-mir-152
- hsa-mir-155
- hsa-mir-182
- hsa-mir-183
- hsa-mir-193b
- hsa-mir-194-1
- hsa-mir-194-2
- hsa-mir-200a
- hsa-mir-200b
- hsa-mir-200c
- hsa-mir-203a
- hsa-mir-204
- hsa-mir-205
- hsa-mir-210
- hsa-mir-223
- hsa-mir-429
- hsa-mir-449a
- hsa-mir-449b
- hsa-mir-95
- hsa-mir-99b

microRNA set: Adenocarcinoma endometrial
